Organism: Homo sapiens
Source: DisGeNET, all sources
Class: Disease or Syndrome

Score 0.3 or more (1):
ACADS

Score below 0.1, mostly text-mined (20):
- SERPINA5 (serpin family A member 5)
- SMAD3 (SMAD family member 3)
- ACADSB (acyl-CoA dehydrogenase short/branched chain)
- AK4 (adenylate kinase 4)
- ANXA1 (annexin A1)
- AUH (AU RNA binding methylglutaconyl-CoA hydratase)
- DLD (dihydrolipoamide dehydrogenase)
- F3 (coagulation factor III, tissue factor)
- ITGB2 (integrin subunit beta 2)
- LAD1 (ladinin 1)
- MPO (myeloperoxidase)
- NME1 (NME/NM23 nucleoside diphosphate kinase 1)
- PLXNA2 (plexin A2)
- TGFB1 (transforming growth factor beta 1)
- TLN1 (talin 1)
- VEGFA (vascular endothelial growth factor A)
- ACAD8 (acyl-CoA dehydrogenase family member 8)
- SOST (sclerostin)
- MIR34A (microRNA 34a)
- LINC01672 (long independently transcribed non-coding RNA 1672)

Disease: Deficiency of butyryl-CoA dehydrogenase
UMLS: C0342783
